CD300LD (Homo sapiens): relations recorded in curated interaction databases

CD300LD interacts with CD300A (IntAct) [PMID 22291008]; CD300E (IntAct) [PMID 22291008]; CD300LB (IntAct) [PMID 22291008, 29051512]; CD300LF (IntAct) [PMID 22291008]; FCER1G (IntAct) [PMID 22291008]; TFF1 (IntAct/BioGRID) [PMID 21982860]; TYROBP (IntAct) [PMID 22291008]; VIM (IntAct/BioGRID) [PMID 30021884].